# PD120233

Organism: Homo sapiens
Source: Probes & Drugs

Targets (10):
- ALDH1A1 (aldehyde dehydrogenase 1 family member A1): biochemical pActivity 4.45
- AMPC: biochemical pActivity 6.25
- HPGD (15-hydroxyprostaglandin dehydrogenase): biochemical pActivity 4.5
- KDM4E (lysine demethylase 4E): biochemical pActivity 4.55
- KMT2A (lysine methyltransferase 2A): biochemical pActivity 5.0
- LMNA (lamin A/C): biochemical pActivity 4.45
- MAPT (microtubule associated protein tau): biochemical pActivity 5.1
- MEN1 (menin 1): biochemical pActivity 5.0
- NPSR1 (neuropeptide S receptor 1): biochemical pActivity 4.9
- UBE2N (ubiquitin conjugating enzyme E2 N): biochemical pActivity 4.93
